Organism: Homo sapiens
Source: DisGeNET, all sources
Class: Finding

Score 0.3 or more (1):
- ZIC3 (Zic family zinc finger 3)

Score 0.1 to 0.3 (108):
CHD7, AKT1, ATR, BCR, BRCA1, BRCA2, CHN1, CHRNG, COL1A1, CRKL, EDN1, EDNRA, EFNB1, ERCC4, ERF, EYA1, FANCA, FANCC, FANCD2, FANCE, FANCB, FANCF, FANCG, FBN1, FGF9,
FGFR3, FGFR2, FLG, FLI1, FLNA, FLNC, GNAI3, GNAS, HRAS, IGF2, KCNJ2, KRAS, LRP4, MEOX1, KMT2A, MYCN, MYH3, MYH8, NFIX, NRAS, NTRK2, PAX1, PEX6, PIK3CA, PLCB4,
PPP2R1A, MAPK1, PTEN, RAD51, RAD51C, SALL1, SET, SIX1, SMO, SMS, SON, SOX5, ELOVL4, TCF12, TRIO, TWIST1, XRCC2, YY1, ZIC1, GDF5, USP9X, SMC1A, OFD1, NOG, ECEL1,
GDF3, SEMA3E, MAFB, SLC12A6, MAD2L2, SEPTIN9, KCNQ1OT1, EXOC6B, SATB2, MACF1, SIN3A, UBE2T, DACT1, NBAS, FANCL, RFWD3, FANCI, SALL4, ERGIC1, FANCM, PIEZO2, ELMO2, PORCN, PALB2, BRIP1,
SLX4, COL25A1, CHST14, C12orf57, SP7, H19, CCDST, GDF6

Disease: Facial asymmetry
UMLS: C1306710
